Gene set: PMC10744266__F1
Species: Homo sapiens
Database: Harmonizome dataset PFOCR Pathway Figure Associations 2024
Description: Action of warfarin relevant to pharmacogene identification (further details provided in the Data Supplement) (Pathway Figure Optical Character Recognition, )
Study: PMC10744266
Link: https://pfocr.wikipathways.org/figures/PMC10744266__F1.html
Set type: pathway
Association: protein-pathway associations extracted from figures in published literature
Measurement: association by literature curation

Genes (14):
- ABCB1 (ATP binding cassette subfamily B member 1)
- APOE (apolipoprotein E)
- CALU (calumenin)
- CYP1A1 (cytochrome P450 family 1 subfamily A member 1)
- CYP2A6 (cytochrome P450 family 2 subfamily A member 6)
- CYP2C9 (cytochrome P450 family 2 subfamily C member 9)
- CYP3A4 (cytochrome P450 family 3 subfamily A member 4)
- CYP4F2 (cytochrome P450 family 4 subfamily F member 2)
- EPHX1 (epoxide hydrolase 1)
- GGCX (gamma-glutamyl carboxylase)
- NQO1 (NAD(P)H quinone dehydrogenase 1)
- ORM2 (orosomucoid 2)
- VIT (vitrin)
- VKORC1 (vitamin K epoxide reductase complex subunit 1)
